Eyelid Sebaceous Gland Carcinoma
Homo sapiens, DisGeNET, all sources

UMLS: C4525405
Class: Neoplastic Process

Score below 0.1, mostly text-mined (18):
- TP53 (tumor protein p53)
- ZEB2 (zinc finger E-box binding homeobox 2)
- AR (androgen receptor)
- CDH1 (cadherin 1)
- CTNNB1 (catenin beta 1)
- ERBB2 (erb-b2 receptor tyrosine kinase 2)
- FGFR1 (fibroblast growth factor receptor 1)
- IFI27 (interferon alpha inducible protein 27)
- PSMD9 (proteasome 26S subunit, non-ATPase 9)
- ZEB1 (zinc finger E-box binding homeobox 1)
- VIM (vimentin)
- BAG3 (BAG cochaperone 3)
- ZNRD2 (zinc ribbon domain containing 2)
- DCTN6 (dynactin subunit 6)
- TMED7 (transmembrane p24 trafficking protein 7)
- TICAM2 (TIR domain containing adaptor molecule 2)
- TMED7-TICAM2 (TMED7-TICAM2 readthrough)
- H3P23 (H3 histone pseudogene 23)
